GO term: transcription initiation at RNA polymerase I promoter
Species: Gallus gallus
Database: Gene Ontology annotations
Description: A transcription initiation process that takes place at a RNA polymerase I gene promoter. Ribosomal RNAs (rRNA) genes are transcribed by RNA polymerase I.
Identifier: GO:0006361
Synonyms: transcription initiation from Pol I promoter; transcription initiation from RNA polymerase I promoter
Parent terms: is a DNA-templated transcription initiation; part of transcription by RNA polymerase I
Child terms with annotated genes: RNA polymerase I preinitiation complex assembly (8)
Aspect: biological process
Evidence codes: IBA biological aspect of ancestor; IEA electronic annotation

Genes annotated directly (4):
- POLR1E (RNA polymerase I subunit E): involved in, IEA
- PTRF (polymerase I and transcript release factor): involved in, IBA; IEA
- RRN3 (RRN3 homolog, RNA polymerase I transcription factor): involved in, IEA; IBA
- UBTF (upstream binding transcription factor, RNA polymerase I): involved in, IEA

Further genes annotated to more specific terms (5):
TAF1B SMARCB1 TBP TAF1C SMARCA4
